lactose transport
Drosophila melanogaster, Gene Ontology annotations

The directed movement of lactose into, out of or within a cell, or between cells, by means of some agent such as a transporter or pore. Lactose is a disaccharide 4-O-beta-D-galactopyranosyl-D-glucose, and constitutes roughly 5% of the milk in almost all mammals.

Identifier: GO:0015767
Parent terms: is a disaccharide transport
Aspect: biological process
Evidence codes: IDA direct assay

Shown not to apply (1):
- Tret1-1 (Trehalose transporter 1-1): involved in, IDA PMID:20035867
